indomethacin
Homo sapiens, DSigDB

Evidence: approved drug, ChEMBL activity

Targets (10):
- ABCC1 (ATP binding cassette subfamily C member 1 (ABCC1 blood group))
- AKR1C3 (aldo-keto reductase family 1 member C3)
- CYP1A2 (cytochrome P450 family 1 subfamily A member 2)
- CYP2C19 (cytochrome P450 family 2 subfamily C member 19)
- CYP2C9 (cytochrome P450 family 2 subfamily C member 9)
- CYP2D6 (cytochrome P450 family 2 subfamily D member 6 (gene/pseudogene))
- CYP3A4 (cytochrome P450 family 3 subfamily A member 4)
- PTGES (prostaglandin E synthase)
- PTGS1 (prostaglandin-endoperoxide synthase 1)
- PTGS2 (prostaglandin-endoperoxide synthase 2)
